nucleoplasm (GO:0005654)
Caenorhabditis elegans, WormEnrichr library GO Cellular Component 2018

Set type: genes annotated to a Gene Ontology cellular component

Genes (71):
- baf-1 (Barrier-to-autointegration factor 1)
- bub-3 (Mitotic checkpoint protein bub-3)
- cdc-48.1 (Transitional endoplasmic reticulum ATPase homolog 1)
- cep-1 (Transcription factor cep-1)
- cgef-1 (DH domain-containing protein)
- che-1 (C2H2-type domain-containing protein;Transcription factor che-1)
- dao-5 (Nucleolar protein dao-5)
- dpy-28 (Condensin complex subunit 1)
- dscc-1 (Sister chromatid cohesion protein DCC1)
- F10E7.11 (ELM2 domain-containing protein)
- F26A10.2 (C2H2-type domain-containing protein)
- fib-1 (rRNA 2'-O-methyltransferase fibrillarin)
- hal-2 (Coiled-coil domain-containing protein)
- hcp-4 (HoloCentric chromosome binding Protein)
- hcp-6 (Condensin-2 complex subunit hcp-6)
- henn-1 (Small RNA 2'-O-methyltransferase)
- ima-1 (Importin subunit alpha-1)
- jun-1 (BZIP domain-containing protein;Transcription factor jun-1)
- K02F3.12 (Putative ATP-dependent DNA helicase Q1)
- klp-19 (Kinesin-like protein klp-19)
- klu-1 (C2H2-type domain-containing protein)
- klu-2 (C2H2-type domain-containing protein)
- let-756 (Protein let-756)
- let-858 (Pre-mRNA-splicing factor CWC22 homolog)
- lin-40 (DIOX_N domain-containing protein;ELM2 domain-containing protein)
- lin-9 (Protein lin-9)
- lpin-1 (LNS2/PITP domain-containing protein)
- lsy-2 (Zinc finger protein lsy-2)
- mau-2 (Maternal uncoordinated protein 2)
- mbl-1 (Muscleblind-like protein)
- mdf-2 (HORMA domain-containing protein;Mitotic spindle assembly checkpoint protein MAD2A)
- mel-28 (Protein mel-28)
- mog-2 (putative U2 small nuclear ribonucleoprotein A')
- msi-1 (RNA-binding protein Musashi homolog 1)
- nasp-1 (Protein NASP homolog 1)
- nasp-2 (Tetratricopeptide SHNi-TPR domain-containing protein)
- nfyc-1 (Nuclear transcription factor Y subunit nfyc-1)
- nol-53 (Ribosome biogenesis protein NOP53)
- npp-20 (Protein SEC13 homolog)
- nst-1 (Guanine nucleotide-binding protein-like 3 homolog)
- nxf-1 (Nuclear RNA export factor 1)
- paxt-1 (Partner of xrn-2 protein 1)
- pro-1 (Pre-rRNA-processing protein pro-1)
- pro-2 (Nucleolar complex protein 2 homolog)
- psme-3 (Proteasome activator PA28 C-terminal domain-containing protein;Proteasome activator complex subunit 3)
- rad-23 (UV excision repair protein RAD23)
- rec-8 (Meiotic recombination protein rec-8)
- rnp-5 (RRM domain-containing protein)
- rpa-1 (putative replication factor A 73 kDa subunit)
- rsp-7 (putative splicing factor, arginine/serine-rich 7)
- san-1 (BUB1 N-terminal domain-containing protein)
- sart-3 (Spliceosome associated factor 3, U4/U6 recycling protein)
- shq-1 (Protein SHQ1 homolog)
- sig-7 (Peptidyl-prolyl cis-trans isomerase sig-7)
- smc-6 (Structural maintenance of chromosomes protein 6 homolog smc-6)
- sor-1 (Sop-2-related protein 1)
- srrt-1 (Serrate RNA effector molecule homolog)
- swsn-2.2 (SWI/SNF chromatin-remodeling accessory subunit 2)
- T07F8.4 (ELM2 domain-containing protein)
- tdp-1 (Tar DNA-binding protein homolog 1)
- tdpt-1 (5'-tyrosyl-DNA phosphodiesterase)
- teg-1 (GYF domain-containing protein)
- uaf-1 (Splicing factor U2AF 65 kDa subunit)
- ubr-4 (UBR-type domain-containing protein)
- unc-97 (LIM domain-containing protein unc-97)
- usip-1 (U6 snRNA-specific terminal uridylyltransferase)
- wrn-1 (ATP-dependent helicase wrn-1)
- Y53G8AR.9 (C3H1-type domain-containing protein)
- Y56A3A.28 (C2H2-type domain-containing protein)
- zfp-2 (Zinc finger protein zfp-2)
- ztf-3 (C2H2-type domain-containing protein)
